regulation of sister chromatid cohesion (GO:0007063)
Homo sapiens, miEAA, GO Annotations indirect mature

microRNAs (67):
- hsa-miR-6847-3p
- hsa-miR-4714-3p
- hsa-miR-4282
- hsa-miR-6731-5p
- hsa-miR-6871-5p
- hsa-miR-3190-5p
- hsa-miR-5680
- hsa-miR-595
- hsa-miR-539-5p
- hsa-miR-106a-3p
- hsa-miR-466
- hsa-miR-4302
- hsa-miR-548o-3p
- hsa-miR-196b-5p
- hsa-miR-4735-5p
- hsa-miR-450b-3p
- hsa-miR-8085
- hsa-miR-3941
- hsa-miR-3680-3p
- hsa-miR-644a
- hsa-miR-885-5p
- hsa-miR-557
- hsa-miR-450b-5p
- hsa-miR-4713-3p
- hsa-miR-551b-5p
- hsa-miR-574-5p
- hsa-miR-6861-5p
- hsa-miR-8053
- hsa-miR-10b-3p
- hsa-miR-193b-3p
- hsa-miR-340-5p
- hsa-miR-3678-3p
- hsa-miR-145-3p
- hsa-miR-298
- hsa-miR-3187-3p
- hsa-miR-186-5p
- hsa-miR-1273h-3p
- hsa-miR-4529-5p
- hsa-miR-1323
- hsa-miR-4756-3p
- hsa-miR-193a-3p
- hsa-miR-186-3p
- hsa-miR-30c-2-3p
- hsa-miR-507
- hsa-miR-4455
- hsa-miR-653-3p
- hsa-miR-6867-5p
- hsa-miR-4672
- hsa-miR-670-3p
- hsa-miR-548ap-3p
- hsa-miR-497-3p
- hsa-miR-3159
- hsa-miR-548aa
- hsa-miR-638
- hsa-miR-6878-5p
- hsa-miR-4790-3p
- hsa-miR-450a-1-3p
- hsa-miR-503-3p
- hsa-miR-30c-1-3p
- hsa-miR-769-3p
- hsa-miR-6768-5p
- hsa-miR-548t-3p
- hsa-miR-3919
- hsa-miR-6788-5p
- hsa-miR-196a-5p
- hsa-miR-6717-5p
- hsa-miR-873-5p
